# fatty acid biosynthetic process

Organism: Candida albicans SC5314
Source: Gene Ontology annotations
Aspect: biological process
Evidence codes: IBA biological aspect of ancestor; IEA electronic annotation; IGI genetic interaction; IMP mutant phenotype; ISS sequence or structural similarity

The chemical reactions and pathways resulting in the formation of a fatty acid, any of the aliphatic monocarboxylic acids that can be liberated by hydrolysis from naturally occurring fats and oils. Fatty acids are predominantly straight-chain acids of 4 to 24 carbon atoms, which may be saturated or unsaturated; branched fatty acids and hydroxy fatty acids also occur, and very long chain acids of over 30 carbons are found in waxes.

Genes annotated directly (11):
- ACP12 (acyl carrier protein): acts upstream of or within, IEA
- ACP1 (Acp1p): acts upstream of or within, IEA
- ADH4 (Adh4p): involved in, IBA
- ACC1 (acetyl-CoA carboxylase): acts upstream of or within, IEA | involved in, IBA
- CEM1 (fatty acid synthase): acts upstream of or within, IEA | involved in, IBA
- FAS2 (trifunctional fatty acid synthase subunit): acts upstream of or within, IMP PMID:8828218; IEA; ISS PMID:7737507
- CAALFM_CR00710CA (3-oxoacyl-): involved in, IBA
- PPT2 (holo-): acts upstream of or within, IEA
- MCT1: involved in, IBA
- FAS1 (tetrafunctional fatty acid synthase subunit): acts upstream of or within, ISS PMID:8088535; IEA
- SPT23 (Spt23p): acts upstream of or within, IGI with SGD:S000001503 PMID:16415349; IMP PMID:16415349; ISS PMID:16415349

Further genes annotated to more specific terms (16):
CAALFM_C207410WA CAALFM_C305280CA CAALFM_C703040WA CAALFM_C703050WA CAALFM_CR05140WA CAALFM_CR06070WA EHT1 FAD2 FAD3 FEN1 FEN12 FET3 LAB5 OLE1 OLE2 TSC13

Identifier: GO:0006633
Synonyms: fatty acid anabolism; fatty acid biosynthesis; fatty acid formation; fatty acid synthesis
Parent terms: is a fatty acid metabolic process; is a lipid biosynthetic process; is a monocarboxylic acid biosynthetic process
Child terms with annotated genes: unsaturated fatty acid biosynthetic process (5); lipoate biosynthetic process (1); fatty acid elongation (8); long-chain fatty acid biosynthetic process (2); very long-chain fatty acid biosynthetic process (7); medium-chain fatty acid biosynthetic process (2)
